Organism: Homo sapiens
Source: TFLink, small-scale evidence

Targets (3):
- FOS (Fos proto-oncogene, AP-1 transcription factor subunit): inferred by curator [TRRUST]; PMID 29087512, 17938209
- PCNA (proliferating cell nuclear antigen): inferred by curator [TRRUST]; PMID 29087512, 22393258
- TFF1 (trefoil factor 1): inferred by curator [TRRUST]; PMID 29087512, 17938209

Transcription factor: HMGN1 (high mobility group nucleosome binding domain 1)
